Organism: Homo sapiens
Source: Harmonizome dataset Pathway Commons Protein-Protein Interactions
Set type: interacting protein
Association: protein-protein associations from low-throughput or high-throughput protein-protein interaction data
Measurement: association by data aggregation

Genes (16):
- RELA (RELA proto-oncogene, NF-kB subunit)
- NFKB1 (nuclear factor kappa B subunit 1)
- RXRA (retinoid X receptor alpha)
- NR3C1 (nuclear receptor subfamily 3 group C member 1)
- XRCC6 (X-ray repair cross complementing 6)
- POU2AF1 (POU class 2 homeobox associating factor 1)
- TBP (TATA-box binding protein)
- ESR1 (estrogen receptor 1)
- TXNRD1 (thioredoxin reductase 1)
- PGR (progesterone receptor)
- UBC (ubiquitin C)
- GAPDH (glyceraldehyde-3-phosphate dehydrogenase)
- HMGA1 (high mobility group AT-hook 1)
- MNAT1 (MNAT1 component of CDK activating kinase)
- HMGB2 (high mobility group box 2)
- AR (androgen receptor)

Gene set: POU2F2
POU class 2 homeobox 2. The protein encoded by this gene is a homeobox-containing transcription factor of the POU domain family. The encoded protein binds the octamer sequence 5'-ATTTGCAT-3', a common transcription factor binding site in immunoglobulin gene promoters. Several transcript variants encoding different isoforms have been found for this gene. [provided by RefSeq, Oct 2011] (NCBI Entrez Gene Database, 5452)
Link: http://www.ncbi.nlm.nih.gov/gene/5452
